Set: PMC2674807__F2
Species: Homo sapiens
Database: Harmonizome dataset PFOCR Pathway Figure Associations 2024
Description: Common polymorphisms in the genes associated with Alzheimer's Disease (AD) (Pathway Figure Optical Character Recognition, )
Study: PMC2674807
Link: https://pfocr.wikipathways.org/figures/PMC2674807__F2.html
Set type: pathway
Association: protein-pathway associations extracted from figures in published literature
Measurement: association by literature curation

Genes (16):
A2M, APOE, APP, C9, CASP3, CASP7, GSK3B, IDE, LPL, MAPT, MME, NCSTN, NTS, SNCA, SORL1, TNF
